# ureter morphogenesis (GO:0072197)

Organism: Mus musculus
Source: miEAA, GO Annotations indirect mature

microRNAs (25):
mmu-miR-30e-5p mmu-miR-17-5p mmu-miR-343 mmu-miR-3059-5p mmu-miR-3473c mmu-miR-149-5p mmu-miR-1298-5p mmu-miR-129-5p mmu-miR-1894-5p mmu-miR-485-5p mmu-miR-344g-3p mmu-miR-202-5p mmu-miR-879-5p mmu-miR-760-3p mmu-miR-22-3p mmu-miR-664-3p mmu-miR-124-5p mmu-miR-145a-5p mmu-miR-3071-5p mmu-miR-124-3p mmu-miR-202-3p mmu-miR-335-3p mmu-miR-3470a mmu-miR-712-5p mmu-miR-1962
